endocytic patch
Schizosaccharomyces pombe, Gene Ontology annotations

The part of the cell cortex consisting of an aggregation of proteins that will give rise to an endocytic vesicle.

Identifier: GO:0061645
Parent terms: is a cellular anatomical structure; part of cell cortex
Child terms with annotated genes: actin cortical patch (51)
Aspect: cellular component
Evidence codes: EXP inferred from experiment; IDA direct assay

Genes annotated directly (3):
- gef1 (RhoGEF for Cdc42 (Gef1)): is active in, IDA PMID:31591131
- end4 (clathrin adaptor End4): is active in, IDA PMID:37831774
- myo1 (myosin I myo1): is active in, EXP PMID:37531259

Further genes annotated to more specific terms (49):
adf1, arc1, arc3, myo52, lsb4, syp1, inp53, arp3, wsp1, chc1, shd1, ppk29, fim1, hob3, ede1, act1, arc4, end3, SPOM_SPBC19C2.10, vrp1, acp2, aip1, cdc3, yap18, hob1,
lsb5, arc2, abp1, arp2, nak1, dip1, ppk38, bbc1, app1, cdc15, pan1, cdc8, arc5, bzz1, twf1, stg1, rga7, ucp3, clc1, ppk30, acp1, ent1, crn1, gmf1
